GOBP_MIDBODY_ABSCISSION
Mus musculus, MSigDB 2026.2.Mm, GO biological process

midbody abscission

Exact source: GO:0061952

Members (22):
Cep55, Chmp1a, Mitd1, Chmp3, Pdcd6ip, Chmp4c, Mtmr4, Chmp6, Ist1, Chmp7, Stx2, Mtmr3, Kif20a, Chmp1b, Aurkb, Vps4b, Chmp5, Zfyve19, Spart, Chmp2b, Chmp2a, Vps4a
